Organism: Homo sapiens
Source: GenCC gene-disease validity submissions

Genes (1):
- KITLG (KIT ligand): supportive (autosomal dominant, Orphanet) PMID:19375057

Disease: familial progressive hyperpigmentation
Identifier: MONDO:0013648
